Organism: Homo sapiens
Source: Rat Genome Database disease ontology annotations
Evidence codes: IAGP association of genotype and phenotype

Genes annotated directly (1):
- FGF12 (fibroblast growth factor 12): IAGP from ClinVar; IAGP from OMIM; IAGP from ClinVar PMID:25741868; 1 more

Disease: developmental and epileptic encephalopathy 47
A developmental and epileptic encephalopathy characterized by onset in the first days or weeks of life of intractable seizures, developmental regression after seizure onset, intellectual disability, and neurologic impairment that has material basis in heterozygous mutation in the FGF12 gene on chromosome 3q28.
Identifier: DOID:0080425
Synonyms: DEE47; early infantile epileptic encephalopathy 47; EIEE47
Parent terms: is a early infantile epileptic encephalopathy; is a autosomal dominant disease; is a developmental and epileptic encephalopathy
